Organism: Homo sapiens
Source: Human Phenotype Ontology gene annotations

Genes with this phenotype in their diseases (1):
- EFEMP1 (EGF-like fibulin extracellular matrix protein 1): cutis laxa, autosomal recessive, type 1d (OMIM:620780, 1/1)

Phenotype: Rectocele
A Rectocele results from a tear in the rectovaginal septum (which is normally a tough, fibrous, sheet-like divider between the rectum and vagina). Rectal tissue bulges through this tear and into the vagina as a hernia. There are two main causes of this tear: childbirth, and hysterectomy.
Identifier: HP:0100822
Parent terms: is a Rectal prolapse; is a Pelvic organ prolapse
